MCRS1 (microspherule protein 1)
Homo sapiens, ChIP-Atlas target genes

Method: ChIP-seq peaks within 1 kb of the transcription start site, averaged over public experiments; at most 1,000 genes are listed

Genes ranked by mean peak score (1000):
DMAP1, H3C6, NACA, BAZ2B, NUDCD3, EPC1, PPIP5K2, GIN1, CGGBP1, C3orf38, INTS12, GSTCD, STAM2, MMADHC, ZNF484, EEF1AKMT4-ECE2, EEF1AKMT4, ALG3, ACYP2, PDCL3, DPY19L4, INO80D, GATB, NFYC, ZMYM4,
VPS13B, TANK, C1orf174, C2orf42, ZC3H6, CCNI, CWC22, ZDHHC6, VTI1A, DEDD, ITGB3BP, EFCAB7, CCNT2, TSEN15, PRKRA, PJVK, MTIF2, SEPTIN7, C6orf89, RAD54L2, IMP4, VMA22, POLE4, STX18, RAB7A,
MED23, GCA, PCBP1, BLOC1S1, TASOR, DNAJC13, MTBP, MRPL13, CCAR2, DDX59, FIGN, PSMB5, UFC1, TADA1, RDH14, DSTYK, DRC8, COQ2, DCAF10, DARS1, YIPF4, TMEM237, HADHB, HADHA, PIH1D2,
NKAPD1, LARS2, TIA1, GTF3C3, SVBP, ERMAP, PDCD2, TIGD1, EIF4E2, TTC32, MFSD1, BIRC6, UBE3B, EIF2D, RABEP1, ZFP69, H2BC21, H2AC21, H2AC20, CCDC138, ANO10, ABHD5, CRB1, DYNC2I2, RICTOR,
MKRN2, AGK, MRPS31, TMEM222, ANKRD36C, LARP1B, KMT5B, TTC21B, FBXO48, APLF, USP40, TSN, DUS4L-BCAP29, DUS4L, COG5, DPP4, UBXN2A, EPC2, ZBTB40, MLEC, KCTD18, MTX2, KDM3A, HACD2, ANKAR,
EPM2A, FOXJ3, VRK2, CYB5R4, ZNF638, LNPK, GPHRA, THNSL1, MRPL44, STK38L, PPT1, NAPEPLD, DNAJC25-GNG10, DNAJC25, ZNF195, SUMF1, THUMPD2, RC3H2, DCP1A, TMEM106B, SCYL3, TP53BP2, WASHC2C, DCTN1, ARMC8,
ACOX3, MTARC1, CHMP7, UGGT1, TNPO3, HDLBP, EIF2AK2, AGMAT, OPA1, NMNAT1, LZIC, NOXA1, ACBD6, WDR43, POLR2D, ISY1-RAB43, ISY1, GCFC2, NFU1, SEPTIN2, NUP133, PPP1R21, SUCLG2, RPAP2, GLMN,
CEP68, UQCC6, SLC25A26, PHIP, C1orf53, ERCC6L2, PKN2, NAGK, AGL, ALKBH3, REL, KRCC1, ZNF518A, SSBP1, PPIG, CCDC88A, SMAD5, PLEKHM3, PTPN4, ELF2, ATXN7, MRPS5, ITPRID2, SLC35D1, PRRC2A,
MARCHF7, VAMP3, PROS1, SUPT7L, SLC4A1AP, LDAH, ELMOD2, SEC22B, COQ10B, GPN1, CCDC121, RABL3, GTF2E1, BOLA3, ZNF644, H4C12, TSLIG3B, CTSO, FNIP2, CDKN2AIP, TRDMT1, DENND6A, TSG101, RANBP6, FAIM,
UNC50, COA5, SCRN3, RHOB, CIRSR, ACTR2, NUP35, ANKRD36, TMX4, METTL8, DCAF17, CDCA7, PTCD3, POLR1A, AGO3, FBXO25, SMG7, LEPROT, LEPR, DPH6, MRPL19, SCOC, TRA2B, SOX6, C11orf58,
MAP3K2, PON2, DESI2, BMS1, SPOPL, NOL10, PDCD6IP, SELENOT, SENP6, RNF115, POLR3C, CYP20A1, UBIAD1, RNF141, ZNF76, TMA16, RNF220, GDAP1, STX17, MAGEF1, TTLL4, MTHFD2, DNAJB12, CLDND1, UQCRH,
NDUFB5, MRPL47, LRRC41, MITD1, TATDN3, NSL1, SLC61A1, DNAJC10, ZFYVE9, MYLIP, GOLGA3, TXNRD3, RWDD3, GSK3B, WDR48, SCN11A, MFF, C2CD5, VTA1, NMBR, HAAO, RMP64, COMMD9, NASP, COMMD8,
MAN2B2, FAM47E-STBD1, FAM47E, AFG1L, AASDH, TUT7, MAK16, BCAP29, SERINC1, RSRC1, PKIB, MPC2, DCAF6, PSMD14, SLC25A12, RBKS, CLN3, BABAM2, ZNF362, TET2, KBTBD8, FUCA2, STXBP3, AP1G1, RMDN2,
RIMOC1, SLC30A6, MAP4K3, SCFD1, PHF3, NCKAP1, FANCL, RPUSD4, LYRM4, FARS2, SIRAL1, UBXN4, OTUB1, TMEM192, SMAD1, SENP1, RALA, PFKM, EBAG9, ITSN2, CDC73, THBS4, MTX3, LRP6, UFD1,
RUVBL1, GTPBP8, CDC45, CLSPN, MRPL48, SLC40A1, MFAP3L, MEIG1, DDX18, USP37, CNOT9, RXYLT1, EIF1B, EHHADH, CLK1, LPGAT1, COX18, SENP7, COMMD1, CCT4, C2orf69, GORASP2, PHACTR2, ARHGEF7, BTRC,
B4GALT4, SRSF3, RBL1, MIA3, DUSP12, ZNF300, STK3, EFTUD2, DNAAF19, UBE2E1, IPO13, ING5, TMEM242, RC3H1, MYO1B, VWA8, SLX4IP, RWDD1, SRSF10, DICER1, DDX1, BROX, ANKRD18A, AIDA, ZMYND12,
RMDN1, PPCS, CCDC30, C1D, SPAG16, EEFSEC, PPA2, ZC3HC1, DENND1B, ASNSD1, ASDURF, OLA1, TTI1, RPRD1B, FOCAD, DYNC1LI1, TLK1, ITGAV, ZNF326, ATAD2B, NUDCD1, DTWD2, DIMT1, PWWP2A, MTRFR,
TANGO6, FBXO30, CALM2, PUS10, PEX13, ABI2, UFL1, PRPSAP1, HIKESHI, BLOC1S5, PGBD2, ANKRD36B, UBE2D3, NBN, MARCHF8, RIF1, INKA2, GOLGB1, DDX20, SCN9A, MIOS, GTF2IRD2B, CPPED1, SRSF11, SNX7,
MTCH1, MSRB2, TTC14, FAABTP, MBIP, TRAK2, STRADB, LANCL1, ALMS1, MAN1A2, TMEM263, DYNLT2, SUGCT, MPLKIP, LOC100287896, LIPT2, KIF21A, ERMARD, BLTP3B, RBM45, PFN2, FBXW2, COPS7B, AHI1, ZBED3,
PMS1, ORMDL1, GLO1, CTNNB1, TMEM131, NSFL1C, EIF4G2, KICS2, MXD1, RIOK1, CAGE1, RNF146, XYLB, MND1, UFSP2, UBE2J1, TYW3, SMARCC1, CRYZ, TRMT44, SRCAP, LOC730183, SNRNP200, MST1, KIAA1586,
ATF2, ZC3H15, TM2D1, SLC35A3, OSTC, CAPN7, ADAM17, MRPL3, ISOC1, HBS1L, PTRHD1, NELFA, FIP1L1, ETAA1, EIF2AK1, CENPO, CCNJ, RNASEH1, RAB11A, POLR2J3, OSBPL8, LSM6, ATPAF1, ZCCHC4, TNPO1,
ATP5MC2, NCOA5, ITGA6, HSPA6, STK39, GOPC, COBLL1, SRSF7, NSUN6, ARL5B, RPP21, GLCCI1, TIMCC, DIS3L2, CHN1, UBE2D2, PEX3, NIT2, CHD2, ADAT2, ZNF770, PDHB, LOC389831, GNB2, MRPL21,
LNPEP, IGHMBP2, TMBIM4, TARDBP, LRRFIP2, GALK2, COPS2, PRR3, PCBD2, LAMTOR3, GNL1, STAG1, MTCH2, ARL5A, AP3M2, RBMS1, ATXN7L2, WASHC4, MARS2, NUP205, GPR160, CC2D2A, TRMT61B, HDDC2, SLMAP,
SAYSD1, PCYOX1, NSMAF, LAMP1, AFG3L2, ZNF614, RSPH3, LIMS1, CLTC, ZNF589, SUPT3H, UMPS, THUMPD3, JMJD1C, MTX1, CPE, MIPOL1, ATL2, WWP2, NDFIP1, NCOA7, SANBR, DCK, CCNC, ANGEL1,
VPS26A, SLC35B3, MRPL1, SMIM13, SDHAF3, KIF13A, DMTF1, CALM1, PRORP, PPP2R3C, EPB41L5, STMP1, STK11IP, PIGF, CRIPT, ZNF613, URB2, TAF5L, CSDE1, BZW1, RAB5A, NEDD1, KATNA1, HECTD2, EFHB,
PKP4, PACRGL, CCDC148, VDAC2, PMPCB, SVIP, TRAM2, HDAC4, FAM228B, ZC3H11A, NUP54, NR1H3, HMGB1, QTMAN, ACP2, PSME3, NABP1, MSANTD2, KLF7, JAK1, CAAP1, TRIM44, MIER1, FXN, PPP1CB,
TIAL1, NHLRC2, MTMR2, MOB1A, LATS1, DCLRE1A, STX7, SPACA9, GPD1L, CCDC112, AK8, ZNF184, METTL21A, MATCAP2, HIBCH, DCAF1, NNT, FRA10AC1, EXOC4, RAB32, DCPS, ZER1, PM20D2, KCTD5, CHST10,
AKAP19, WDR27, MOB4, C6orf120, AQP11, USP45, TMEM71, TMEM217, THRB, TBC1D5, TBC1D22B, PHF20L1, PAIP1, NANP, MRPS9, CCNL1, SEC24B, IPO9, HMGN2, HINT2, CARNMT1, ZNF639, MPZL3, METTL9, LMAN2,
FMC1-LUC7L2, FMC1, ZSCAN31, SYF2, MTLN, LCLAT1, AMACR, TSTD3P, STARD7, SPIN1, RAB11FIP2, MICU2, ISCU, THAP4, RBMXL1, PCID2, KYAT3, DTD2, CUL4A, CTR9, ATG4B, REXO4, GOSR2, UBXN2B, SPRED1,
SMG5, PPP4R3B, GRB14, CRYBG3, COX20, ZNG1E, XRN1, SESN1, MNAT1, GTF3C6, CEP57L1, TTC27, TP53BP1, PUS7, NR2C1, INPP1, DPP9, USPL1, IDE, SPNS1, SLC9B1, SLC25A4, SLC25A21, TYW2, SLC35B1,
NPHP1, FAM20B, PSMC2, PRELID2, MAN2C1, KCTD3, IBA57, STRBP, SHLD1, PALS1, KBTBD3, AASDHPPT, TM9SF4, RTTN, BPHL, XRRA1, TAF1B, SPCS2, GPR137, BAD, ATP5F1A, TMED9, TARS3, SEC23B, EXOC2,
CENPC, AFF1, UTP15, RABL2B, MAP3K4, ECT2, CMTR1, ANKRA2, PRRC1, OSBPL9, HPS1, SLC25A13, KLHL9, EIF4A2, DEPDC1B, KMT2D, ICA1L, CLNS1A, ACVR1C, VSNL1, GINM1, CYRIB, VAMP5, UBAP2L, SCAF8,
FASTKD2, DNAI4, DCAF8, DBT, LTAP1, AP3S1, MLLT10, ZBTB17, KGD4, VPS52, SPATC1L, RPS18, WASHC5, NSMCE2, MRS2, EIF2AK3, TTC4, STX16, IDNK, CCDC43, ZMPSTE24, RPIA, NOCT, EIF4ENIF1, CHMP6,
FAHD2A, USP38, UBE2B, SNX27, PPP1R3D, KAT6A, FAM217B, CMTM6, CFL2, CDKN2C, CDKL3, PPRC1, PPID, PLA2G12A, PELI1, NDUFS7, MRPS14, ZNG1C, KIDINS220, DHDDS, CISD2, CCNG1, BRAF, PPM1B, NBPF12,
GTF2H3, EIF2B1, ZNF25, ST7L, SLC35F5, RABGAP1L, NUDT15, MRPS7, GTF2A1, GGA3, EPS8, CRLS1, CAPZA1, ZRANB2, PRKD3, MTHFD1L, MMAA, TOPBP1, TF, RTRAF, PPIA, NBPF1, MUL1, HAT1, ZSCAN12,
PCNP, ITGB1BP1, FAM227B, DTWD1, CPSF3, CCDC97, AUH, ANKRD31, ZNF451, TMEM254, PRMT9, PIGX, HMGB2, CEP19, CASD1, AZIN1, ZKSCAN2, VAC14, MAST4, LRIF1, BTBD1, TMEM138, TAF2, PTEN, NME1-NME2,
NME1, KLLN, KIF27, CYB561A3, ZNG1F, SUGT1, SNAP47, POLB, KPTN, JMJD4, GLUL, SPTLC1, NRF1, KNTC1, GLE1, RABGGTA, SSB, PCYT1A, PCIF1, NDUFB6, KANSL1L, GFM1, CAPRIN2, CAMSAP2, ALG10B,
ZNF714, SLC39A10, SECISBP2, BRMS1L, THAP1, TACO1, COPS8, LRIG3, HACD1, POFUT3, ZNF511, WDR33, TUBGCP2, SLC35H1, SETD9, HEATR6, GOLGA1, EZH2, ETV6, CERS6, ZNF354B, NDUFA10, IP6K2, POGLUT3, NDUFAF5,
FBXL4, ESF1, ENDOV, SSX2IP, SENP5, SLX9, XPR1, THAP9, SEC31A, ERGIC3, COCH, SFT2D3, RBM4B, MCM9, MARCHF6, NREP, NAB1, HEXIM2, LIN7A, CDC42SE2, AP5S1, PAK2, MAP3K1, CCZ1B, TTC17,
SRR, SMG6, NT5DC1, TMEM68, TGS1, TFDP2, SLC30A5, FMNL2, FBXW4, RCE1, GBE1, CLASP2, SLC39A13, PTPMT1, PALB2, HEATR5B, GPATCH11, DCTN5, CUL5, CELF1, SPCS3, SEC24D, RNF38, CDC14B, LRRC40
